PABPC4L (Homo sapiens): relations recorded in curated interaction databases

PABPC4L interacts with BMI1 (IntAct/BioGRID) [PMID 34316702]; CSDE1 (IntAct/BioGRID) [PMID 26496610]; DGCR8 (IntAct/BioGRID) [PMID 28514442, 33961781]; ECT2 (BioGRID) [PMID 31586073]; ELAVL2 (IntAct/BioGRID) [PMID 28514442, 33961781]; FAM120A (BioGRID) [PMID 33961781]; FTL (BioGRID) [PMID 33961781]; GPSM2 (IntAct/BioGRID) [PMID 26496610]; GSPT1 (BioGRID) [PMID 35271311]; GSPT2 (IntAct/BioGRID) [PMID 28514442, 33961781]; H1-5 (BioGRID) [PMID 33961781]; H2AX (IntAct/BioGRID) [PMID 28514442, 33961781]; HNRNPC (BioGRID) [PMID 33961781]; HNRNPCL1 (BioGRID) [PMID 33961781]; ILF3 (BioGRID) [PMID 33961781]; KIF23 (BioGRID) [PMID 31586073]; KRR1 (BioGRID) [PMID 33961781]; LARP4B (BioGRID) [PMID 33961781]; LIN28A (BioGRID) [PMID 33961781]; LIN28B (BioGRID) [PMID 33961781]; LYAR (BioGRID) [PMID 33961781]; MAP7 (BioGRID) [PMID 33961781]; NOP53 (IntAct/BioGRID) [PMID 28514442, 33961781]; NUP42 (BioGRID) [PMID 33961781]; PABPC4 (BioGRID) [PMID 35271311].
PABPC4L interacts with PABPC5 (BioGRID) [PMID 33961781]; PAIP1 (BioGRID) [PMID 33961781]; PAIP2B (BioGRID) [PMID 33961781]; PEA15 (BioGRID) [PMID 33961781]; PRR3 (BioGRID) [PMID 33961781]; PURG (BioGRID) [PMID 33961781]; RBMS2 (BioGRID) [PMID 33961781]; RNF151 (BioGRID) [PMID 33961781]; RNF43 (BioGRID) [PMID 35676246]; RPL19 (BioGRID) [PMID 33961781]; RPL23A (BioGRID) [PMID 33961781]; RPL23AP32 (BioGRID) [PMID 33961781]; RPL3 (BioGRID) [PMID 33961781]; RPL31 (BioGRID) [PMID 33961781]; RPL35 (BioGRID) [PMID 33961781]; RPS24 (BioGRID) [PMID 33961781]; RTP3 (BioGRID) [PMID 33961781]; SOX2 (BioGRID) [PMID 34732716]; SRP14 (BioGRID) [PMID 33961781]; SRSF3 (BioGRID) [PMID 33961781]; SRSF6 (BioGRID) [PMID 33961781]; THAP3 (BioGRID) [PMID 33961781]; TRA2A (IntAct/BioGRID) [PMID 26186194, 28514442, 33961781]; YBX1 (BioGRID) [PMID 33961781]; YBX2 (BioGRID) [PMID 33961781].
PABPC4L interacts with ZC3HAV1 (IntAct/BioGRID) [PMID 28514442, 33961781]; ZNF346 (BioGRID) [PMID 33961781].